# Aspartate Metabolism

Organism: Mus musculus
Source: SMPDB, Enrichment Map gene sets
Note: members projected from human orthologs

Genes (14):
- Abat (4-aminobutyrate aminotransferase)
- Adsl (adenylosuccinate lyase)
- Adss1 (adenylosuccinate synthase 1)
- Asl (argininosuccinate lyase)
- Asns (asparagine synthetase)
- Aspa (aspartoacylase)
- Asrgl1 (asparaginase like 1)
- Ass1 (argininosuccinate synthetase 1)
- Cad (carbamoyl-phosphate synthetase 2, aspartate transcarbamylase, and dihydroorotase)
- Dars1 (aspartyl-tRNA synthetase 1)
- Ddo (D-aspartate oxidase)
- Gad1 (glutamate decarboxylase 1)
- Il4i1 (interleukin 4 induced 1)
- Nars1 (asparaginyl-tRNA synthetase 1)

Identifier: SMP0000067
